SVBP (Homo sapiens): relations recorded in curated interaction databases

SVBP interacts with ACTG1 (IntAct) [PMID 19562802]; ARHGEF1 (IntAct) [PMID 19562802]; CACNA1C (IntAct) [PMID 19562802]; EIF5A (IntAct) [PMID 19562802]; HTRA1 (IntAct) [PMID 19562802]; ITGB1 (IntAct) [PMID 19562802]; LRRK2 (IntAct) [PMID 24275654]; MTNR1A (IntAct) [PMID 26514267]; PPT1 (IntAct) [PMID 30918483]; PSEN1 (IntAct) [PMID 27036734]; RAN (IntAct) [PMID 29748336]; SEPTIN6 (IntAct) [PMID 19562802]; SNAP25 (IntAct) [PMID 19562802]; TACC3 (IntAct) [PMID 19562802]; VASH1 (IntAct/BioGRID) [PMID 20736312, 31235910, 31270470]; ZRANB1 (BioGRID) [PMID 35944360].